CREM (cAMP responsive element modulator)
Homo sapiens, ChEA3 tissue library, fibroblast

Content: genes co-expressed with the factor in samples of this tissue

Co-expressed genes (300):
NDUFB3, COX6C, NDUFC1, NDUFC2, COX7A2, COX16, GABARAPL2, SKP1, NDUFB4, VPS29, PSMA2, ATP6V1G1, NDUFA5, ATP5PF, SRP14, EID1, GTF3C6, RBIS, CAPZA2, TXNDC9, CHMP5, PSMA4, CMC1, COPS8, SMIM30,
MMADHC, MRPL13, MPC1, PTS, TXNDC17, PSMA3, ATP5MK, NBDY, TMEM14A, SNRPG, COMMD6, SELENOK, MRPS28, TOMM5, DCTN6, TCEAL9, GTF2A2, RAB2A, MRPL33, HIGD1A, RAB18, LSM1, METTL5, NDUFV2, SPCS2,
NAA20, KRT10, SMIM26, NDUFAB1, TIMM17A, SNRNP27, GNG5, POLR2K, SELENOT, NDUFAF4, MOB4, EEF1E1, COX7A2L, SRP9, WASHC3, COMMD8, SF3B6, UBE2D3, SELENOF, NDUFA13, BOLA3, MRPS18C, PDCD5, GET1, EMC4,
DSTN, TMEM242, ZFAND6, EIF1B, ANAPC13, SAP18, SDHD, HSBP1, SEC61G, UQCRQ, MNAT1, ATP6V0B, GHITM, DECR1, PSMA1, ARPC3, KRT10-AS1, KGD4, MRPL36, NDUFV2P1, CISD1, PSMD14, RWDD1, BCAS2, COA3,
TCEAL8, COX14, RAMAC, MED7, PNO1, PDCD10, LYPLAL1, FRG1, PPIC, CYCS, TMEM167A, SFT2D1, C15orf61, ATP5PO, SNRPE, MPC2, PPCS, ATP5MJ, AK6, SUB1, TMEM126A, COMMD3, RAB1A, LAMTOR5, POP5,
BET1, PDZD11, RNF2, BLOC1S2, SDHB, OSTC, HIBCH, STMP1, IER3IP1, MAGOHB, AP3S1, COQ10B, MKKS, CNBP, ARPC5, ORMDL2, TMBIM4, TMCO1, PYURF, SDCBP, GLRX2, PAIP1, SS18L2, ARLN, ARF4,
C14orf119, MRPL32, SMIM15, SUMO1, PSMD10, NOP10, PSMB5, MRPL1, RANGRF, SEC61B, TMEM208, NDUFA12, VBP1, TMEM60, MDH1, HPF1, MRPL22, TMEM14C, UBE2V2, MRPL50, UBE2B, IFT25, C18orf32, NDUFAF2, PTRHD1,
MTX2, TMEM70, IMPA1, CDC26, SEM1, ATP5MC1, ZCRB1, CGRRF1, LAMTOR2, CHURC1, COX6A1, HIKESHI, MCEE, UQCR11, MRPS35, NDUFB9, MIEN1, B2M, CCDC28B, NFU1, NDUFS4, PFN2, NDUFA8, MGST3, YAE1,
PSMA6, SMN2, TIMM9, CALM2, MRPL19, DYNLT1, PAIP2, ZCCHC10, DAD1, GNG11, ACP1, GCSH, MCTS1, PSMB1, LSM5, TAF9, MRPS11, GLRX3, CIAO2A, MOCS2, MORN2, RAB11A, POLR2F, DNAJA1, TMEM9B,
NME7, UBE2D1, ELOC, JKAMP, CAMTA1, ATP5MC3, DPY30, ROMO1, PSMD7, OST4, H3-3B, REEP5, TMED2, NRBF2, TTC1, NDUFB6, PRDX1, COX17, YWHAZ, CWC15, CMC2, ASF1A, TFB2M, FKBP3, MED21,
ACOT13, RNASEK, MTRES1, PRKRA, OSTM1, TMEM258, SDHAF3, NDUFA1, SLC25A11, ALG5, STARD3NL, TXNL1, UBE2N, C1orf56, ETFRF1, CISD2, SH3BGRL, HSPE1, MEAF6, ATOX1, TFG, TMEM126B, GPN3, ATP5MG, PCMT1,
ERG28, ZNF706, COPS5, MRPL18, ARL6IP5, GOLT1B, BLOC1S4, CACYBP, KATNBL1, C1D, TMEM230, CIAO2B, CHMP1B, ZNG1B, SVIP, RAP1B, PPA2, MTCH2, VAPA, HMGN3, UFM1, CETN3, DPH3, PSMD12, CTD-2021K4.1
